Organism: Mus musculus
Source: MSigDB 2026.2.Mm, GO biological process

Members (31):
- Traf2 (TNF receptor-associated factor 2)
- Fmr1 (fragile X messenger ribonucleoprotein 1)
- Ccl1 (C-C motif chemokine ligand 1)
- Socs3 (suppressor of cytokine signaling 3)
- Nfkb1 (nuclear factor of kappa light polypeptide gene enhancer in B cells 1, p105)
- Il17rc (interleukin 17 receptor C)
- Mir1896 (microRNA 1896)
- Traf5 (TNF receptor-associated factor 5)
- Cxcl10 (C-X-C motif chemokine ligand 10)
- Il17re (interleukin 17 receptor E)
- Nfkbiz (nuclear factor of kappa light polypeptide gene enhancer in B cells inhibitor, zeta)
- Il6 (interleukin 6)
- Cntnap2 (contactin associated protein-like 2)
- Shank3 (SH3 and multiple ankyrin repeat domains 3)
- Il17rd (interleukin 17 receptor D)
- Stat3 (signal transducer and activator of transcription 3)
- Srsf1 (serine and arginine-rich splicing factor 1)
- Traf3ip2 (TRAF3 interacting protein 2)
- Usp25 (ubiquitin specific peptidase 25)
- Il17a (interleukin 17A)
- Il1b (interleukin 1 beta)
- Dcp1b (decapping mRNA 1B)
- Mir409 (microRNA 409)
- Il17ra (interleukin 17 receptor A)
- Ikbke (inhibitor of kappaB kinase epsilon)
- Traf6 (TNF receptor-associated factor 6)
- Trim32 (tripartite motif-containing 32)
- Il17rb (interleukin 17 receptor B)
- Il17f (interleukin 17F)
- Notch1 (notch 1)
- Cxcl1 (C-X-C motif chemokine ligand 1)

Set: GOBP_RESPONSE_TO_INTERLEUKIN_17
response to interleukin-17
Exact source: GO:0097396
